Cerebellum
Mus musculus, Enrichr library Allen Brain Atlas

Set type: genes expressed above or below the brain average in a brain structure
Resource: http://www.brain-map.org/

Up-regulated or higher (301):
A2m, A4gnt, Ablim1, Acot2, Acsbg1, Aff1, Ahr, Akt2, Alpk2, Als2, Dao, Aph1b, Appl2, Arap1, Arhgap31, Arhgap33, Arhgap5, Arhgef37, Asph, Astn2, Atn1, Atp2a3, Atxn7l1, B3galnt2, B3gnt5,
Bcar1, Boc, Btg1, C15ORF27, C1ORF21, C3ORF58, C9ORF131, Cadm3, Calhm2, Card6, Casq2, Catsper1, Cbll1, Cbln1, Cbln3, CCL3L3, Cd300a, Cd37, Cdc42bpa, Cdc42ep4, Cdh15, Cdkn1b, Ceacam1, Celsr1, Cep295nl,
Cep72, Cep76, Chd7, Cherp, Chml, Chn2, CLCA4, Clec16a, Cnksr3, Col18a1, Coro2b, Creg1, Crtam, Ctdsp1, Cxcr1, Cyth3, Dgkd, Dipk1c, Dkk4, Dnajc3, Dnali1, Dnm3, Dpf3, Dusp10, Dusp5,
Ebf1, Efhb, En2, Erc1, Etv4, Exph5, Fam107a, Fam107b, Fam117a, Fem1c, Fgd3, Fgf7, Foxa2, Foxp4, Fshr, Gabra6, Galnt13, Gdf10, Gipc2, Git2, Gjd4, Gli1, Gm2a, Gng13, Gpc6,
Gpr180, Gpr33, Gpr63, Gprc5c, Grid2, Grin2c, Grm4, H4c16, Hbegf, Hcn4, Hdac8, Hepacam, Hes3, Hey2, Hif3a, Hipk2, Hk2, Homer3, Hopx, Hsd11b1, Htr1b, Dap, Icmt, Iglon5, Il16,
Ildr1, Impdh1, Inpp5e, Itga3, Itgb1bp1, Itpripl2, Kcnc1, Kcnk1, Kcnk10, Kcnt1, KIAA0247, KIAA1377, KIAA2026, Kit, Kitl, Klk4, Lcat, Lfng, Lgi4, Lgr4, Lhpp, Lhx1, Lin7a, LOC100507656, Lrch1,
Ltbp2, Max, Mcc, Mesp2, Metrn, Mmp24, Mmp25, Mpeg1, Mpp7, Mpzl1, Mtus1, Mybpc1, Mybpc3, Myorg, Nat8b-ps, Nbr1, Neurod1, Nexn, Nfe2, Nkain4, Nobox, Npas3, Ntn1, Nwd1, Odf2,
Opn3, Or51b6, Pappa2, Paqr6, Patl1, Pax3, Pax6, Pcbp4, Pcdhgc3, Pcgf2, Pcp2, Pcsk6, Pdcl, Pde5a, Pdp2, Pelp1, Pepd, Phactr4, Phc2, Pim1, Pitpnm1, Piwil4, Pkp3, Pla2g2e, Pla2g2f,
Plxdc1, Pogk, Polr3k, Pou5f1, Ppp6r2, Prag1, Prdm16, Prex2, Prkg1, Prpf38b, Prss57, Psd2, Pspc1, Ptch1, Ptpn22, Ptprb, Ptprm, Ptprr, Ptprz1, Pycr1, Rab43, Rasal3, Rcor2, Rdh11, Reln,
Rfx4, Rgl3, Rhod, Rnf19b, Rnf43, Rnh1, Rprd1b, Rps6ka1, Rtel1, Selenom, Selenon, Serpinb9, Ski, Slc1a6, Slc20a2, Slc22a4, Slc25a18, Slc35c1, Slc35d1, Slc41a3, Slc4a4, Slc9a3, Slc9a5, Smarcd2, Smc1b,
Snai1, Sned1, Snrk, Snrnp200, Sox14, Specc1, Spry3, St3gal2, St8sia2, Stap2, Stk17b, Stk36, Strc, Strn3, Syne1, Syvn1, Tex13a, Tex261, Tfcp2l1, Them4, Timp4, Tjp2, Tmem109, Tmem145, Tmem154,
Tmem177, Tmem204, Tmem225, Tmem41a, Tmem91, Tnc, Tor3a, Tril, Triobp, Trpc3, Ttll5, Uap1l1, Ubn2, Unk, Vim, Wfdc5, Wiz, Wnt3, Zbtb46, Zfp219, Zfp36l1, Zfp687, Zhx3, Zic1, Zic2,
ZNF717

Down-regulated or lower (300):
Abcd1, Agpat4, Ak5, Akap11, Akt1, Amfr, Amotl1, Anapc5, Ankrd10, Ankrd11, Ankrd46, Ap1s1, Ap2m1, Apc, Arf5, Arhgef1, Arpc1a, Aspdh, Asphd2, Atl1, Atp5if1, Atp6ap1, Atp8b2, Atxn10, Bdnf,
Begain, Bhlhb9, Bin1, Bmpr2, Brd8, Bscl2, Btrc, Cab39, Cacna1h, Cacna2d1, Camta1, Capn7, Carmil3, Cd1d1, Cd200, Cdh13, Cdh8, Cdk9, Cdkn2c, Cer1, Chd5, Chga, Chrm3, Chrna2, Chst1,
Clta, Cmas, Col16a1, Cox4i1, Cox7a2, Cox7a2l, Cpne6, Cpsf2, Creg2, Crtac1, Csmd3, Csnk1e, Cspg5, Cstf2, Cyp51, Dbnl, Ddhd1, Ddx39a, Dnajc13, Dnajc21, Dnajc8, Dpysl2, Drc3, Dync1h1, Dynll1,
Ehd2, Eid3, Eif3d, Eipr1, Eml2, Enah, Entpd1, Ep400, Erbb4, Erh, Erlin1, Etnk1, Evl, Exosc2, Exosc5, FAM127C, Fam171b, Fam50a, Fam98c, Far1, Fbxl2, Fbxo3, Fbxw2, Fdps, Flot2,
Frat1, Fscn1, Fto, Ftsj3, G3bp2, Gabarapl1, Gabra3, Gabrb3, Gabrg3, Galns, Galntl6, Gmfb, Gnb2, Gpc1, Gramd1a, Gtpbp4, H2az1, Hdac3, Hectd2, Hirip3, Hk1, HMP19, Hnrnpd, Hsf4, Hsph1,
Ica1l, Ids, Insyn2a, Ipo4, Irx3, Jam3, Kcnt2, Kdm4b, Keap1, Kif1a, Klhdc8a, L1cam, Lime1, Lingo1, Lmna, Lrp3, Lrrc7, Lta4h, Map2k4, Mapk8ip3, Marcksl1, Matk, Memo1, Mest, Mllt11,
Mmachc, Pfn2, Mycbp2, Myl6, Naca, Nap1l2, Ndufb9, Necab2, Nfrkb, Nfx1, Nipal3, Nol12, Nol3, Nol6, Nop56, Nrsn1, Nsfl1c, Nsun2, Ntpcr, Nxf1, Olfm2, Oprl1, Oscp1, Pafah1b2, Paip2,
Pak3, Pam, Pcdh11x, Pcsk1n, Pcyox1, Pdlim7, Pfdn5, Pgrmc1, Phf12, Phka2, Pip4p1, Pld3, Pllp, Ppia, Ppp2cb, Prelid1, Prkar1b, Prmt1, Psma7, Psmd1, Ptprn, Rab27b, Ralyl, Rars1, Rasgrf2,
Rbm6, Rcan2, Reep5, Resp18, Rgs17, Rgs4, Rhob, Robo1, Rpl15, Rpl23, Rpl27a, Rpl35a, Rpl37a, Rpl5, Rpl6, Rpl7a, Rpl8, Rps11, Rps16, Rps21, Rps23, Rps24, Rps25, Rps28, Rps6,
Rps6ka4, Rps7, Rps8, Rsad1, Rtn3, Rufy2, S100pbp, Sart3, Scarb2, Scoc, Sec61a2, Sez6l2, Sgsm1, Sh3glb2, Shoc2, Skp1, Slc1a1, Slc22a17, Slc25a11, Slc25a12, Slc30a9, Slc6a7, Slc7a4, Smurf1, Snapc1,
Sntg1, Sod1, Add1, Ssbp4, Ssh3, Stmn1, Stx16, Stxbp6, Sult4a1, Sumo1, Swi5, Syngr3, Tbc1d14, Tcaf1, Tcea2, Tceal6, Tceal9, Tdrd7, Tfcp2, Thap4, Thoc3, Tmem179, Tor1aip2, Tppp, Trappc6b,
Trerf1, Trex1, Trim2, Tro, Trp53bp1, Tsc22d1, Tsen34, Tsr2, Ttc3, Ttll1, Tubb2a, Txndc5, Ube2o, Uchl1, Uqcrc1, Usp11, Vcp, Vgf, Vps35, Vsnl1, Wdr47, Wdr6, Ylpm1, Zdbf2, Zfp366
